Set: ERBB3 human kinase ARCHS4 coexpression
Species: Homo sapiens
Database: Enrichr library ARCHS4 Kinases Coexp
Set type: genes whose expression correlates most with the named gene across public RNA-seq samples
Resource: http://amp.pharm.mssm.edu/archs4

Genes (299):
A1CF A2M ACE2 ACOX1 ACSL5 ADH1C AGFG2 AGR2 AGT AHSG AKR7A3 ALDH3B2 ALDOB AMBP AMN ANXA9 AOC1 AP1M2 APOB APOBEC1 APOH ARHGEF16 ARHGEF34P ASGR2 ATP1A1
ATP2C2 ATP8B1 ATRN B3GALT5 B3GNT3 B4GALNT3 BAIAP2L1 BAIAP2L2 BCAM BICDL2 BPIFB2 BTNL3 BTNL8 C1orf115 C2 C2orf72 C3 C5 CAMSAP3 CANT1 CAPN5 CAPN9 CBLC CCDC68 CCL15-CCL14
CCL25 CDC42BPG CDC50B CDH17 CDHR2 CDHR5 CDS1 CDX1 CDX2 CEACAM1 CEP170B CERS2 CES2 CGN CHDH CHP2 CLCA1 CLDN3 CLDN4 CLDN7 CLRN3 CNOT12 COBL COL27A1 CP
CPO CPT1A CREB3L3 CTNND1 CYB561 CYP2C18 CYP2J2 CYP3A5 CYP4F12 DAG1 DDR1 DGAT1 DHRS11 DPEP1 DQX1 DSC2 DSG2 DSP EHF ELF3 ELMO3 EMP2 ENPEP ENPP7 ENTPD2
ENTPD5 ENTPD8 EPB41L4B EPCAM EPN3 EPS8L2 EPS8L3 ESRP1 ESRP2 EVPL F11R F2 F5 FABP1 FAM3D FARP2 FCGBP FGFR3 FGFR4 FMN1 FMO5 FOXA3 FUT3 FXYD3 G6PC1
GALNT3 GATA3 GBA3 GGT6 GJB1 GMDS GNA11 GPA33 GRHL2 GUCA2A GUCY2C HEPH HHLA2 HID1 HKDC1 HNF4A HNF4G HSD11B2 IGFBP1 IGSF3 IHH IL17RE IL22RA1 INAVA ISX
ITIH2 ITIH3 JUP KCTD3 KIAA1671 KLF5 KRT18 KRT19 KRT20 KRT8 LAD1 LGALS3BP LGALS4 LLGL2 LRP5 LRRC19 LRRC31 LSR MAL2 MAOA MATN3 MEP1A MEP1B MGAT4B MIA
MICALL2 MISP MLPH MMP15 MOGAT2 MST1 MST1P2 MST1R MTMR11 MTTP MTUS1 MUC1 MUC13 MUC17 MUC2 MUC3A MYH14 MYO1A MYO1D MYO5B MYO5C NBL1 NHERF4 NHSL3 NR1H4
NR1I2 PBLD PCDH1 PCK1 PCK2 PHGR1 PIGR PKP3 PLCB3 PLEKHA6 PLEKHA7 PLEKHG6 PLS1 PLXNB1 PLXNB2 POF1B PPP1R14D PPP1R16A PRAP1 PRLR PRR15 PRR15L PRSS22 PRSS8 PTPRF
PTPRH PTPRK RAB17 RAB25 RAPGEFL1 REG4 RNF128 RNF43 RRBP1 RTKN SACK1B SACK1H SCNN1A SDCBP2 SELENBP1 SELENOP SEMA3B SEMA4G SERINC2 SERPINA1 SERPINA11 SERPINA6 SERPIND1 SERPINF2 SH3D19
SHROOM3 SI SLC10A2 SLC13A2 SLC15A1 SLC17A4 SLC22A23 SLC23A1 SLC39A14 SLC39A5 SLC44A4 SLC51B SLC5A1 SLC5A9 SLC6A19 SLC9A2 SLC9A3 SOWAHB SOX10 SPDEF SPINT1 SSH3 ST14 ST6GALNAC1 STARD10
TACSTD2 TF TFF3 TJP2 TJP3 TMC4 TMEM125 TMEM184A TMEM45B TMEM54 TMIGD1 TPRN TRIM15 TRPM4 TSPAN8 TST UGT2A3 USH1C VAV2 VIL1 VWA1 XPNPEP2 ZG16 ZNF664
